Branched chain amino acid transaminase family (BCAT)
Homo sapiens, HGNC gene groups

Branched chain aminotransferases (BCATs) (EC 2.6.2.42) catalyze transamination of the branched chain amino acids (BCATs) leucine, isoleucine, and valine. Structurally, the BCATs belong to the fold type IV class of pyridoxal phosphate (PLP) enzymes. Vertebrate BCATs are homodimers. In eukaryotes there are two isozymes, one is cytosolic (BCAT1) and the other is mitochondrial (BCAT2). In mammals, BCAT1 is largely restricted to the central nervous system and BCAT2 is in most tissues. References: PMID:11642362.

Identifier: HGNC group 3518
Parent terms: subgroup of Transaminases

Members (2):
- BCAT1 (branched chain amino acid transaminase 1)
- BCAT2 (branched chain amino acid transaminase 2)
